# Cap2

Organism: Mus musculus
Source: miEAA, miRTarBase mature

microRNAs (8):
mmu-miR-466i-5p mmu-miR-466d-5p mmu-miR-466n-5p mmu-miR-466l-5p mmu-miR-335-3p mmu-miR-297a-5p mmu-miR-466k mmu-miR-669d-5p
